Organism: Homo sapiens
Source: TFLink, small- and large-scale evidence (part 4 of 4)

Targets, continued:
SLC16A5, SLC16A6, SLC16A7, SLC16A8, SLC16A9, SLC17A4, SLC17A5, SLC17A6, SLC17A7, SLC17A8, SLC17A9, SLC18B1, SLC19A1, SLC19A2, SLC1A1, SLC1A2, SLC1A3, SLC1A4, SLC1A6, SLC20A1, SLC20A2, SLC22A11, SLC22A15, SLC22A17, SLC22A2,
SLC22A23, SLC22A31, SLC22A4, SLC22A5, SLC23A2, SLC24A1, SLC24A2, SLC24A4, SLC24A5, SLC25A1, SLC25A10, SLC25A11, SLC25A12, SLC25A13, SLC25A14, SLC25A15, SLC25A16, SLC25A17, SLC25A18, SLC25A19, SLC25A2, SLC25A20, SLC25A21, SLC25A22, SLC25A23,
SLC25A24, SLC25A25, SLC25A26, SLC25A27, SLC25A28, SLC25A29, SLC25A3, SLC25A30, SLC25A31, SLC25A32, SLC25A33, SLC25A35, SLC25A36, SLC25A37, SLC25A38, SLC25A39, SLC25A4, SLC25A40, SLC25A41, SLC25A42, SLC25A43, SLC25A44, SLC25A45, SLC25A46, SLC25A48,
SLC25A5, SLC25A51, SLC25A53, SLC25A6, SLC26A11, SLC26A2, SLC26A5, SLC26A6, SLC27A1, SLC27A2, SLC27A3, SLC27A4, SLC27A5, SLC27A6, SLC29A1, SLC29A2, SLC29A3, SLC29A4, SLC2A1, SLC2A10, SLC2A11, SLC2A12, SLC2A13, SLC2A14, SLC2A2,
SLC2A3, SLC2A4, SLC2A4RG, SLC2A6, SLC2A8, SLC30A1, SLC30A10, SLC30A2, SLC30A3, SLC30A4, SLC30A5, SLC30A6, SLC30A7, SLC30A9, SLC31A1, SLC31A2, SLC32A1, SLC33A1, SLC33A2, SLC35A1, SLC35A2, SLC35A3, SLC35A4, SLC35A5, SLC35B1,
SLC35B2, SLC35B3, SLC35B4, SLC35C1, SLC35D1, SLC35D2, SLC35D3, SLC35D4, SLC35E1, SLC35E2A, SLC35E2B, SLC35E3, SLC35E4, SLC35F1, SLC35F2, SLC35F3, SLC35F4, SLC35F5, SLC35F6, SLC35G1, SLC35G2, SLC35G6, SLC35H1, SLC36A3, SLC36A4,
SLC37A1, SLC37A2, SLC37A3, SLC38A1, SLC38A10, SLC38A12, SLC38A2, SLC38A3, SLC38A4, SLC38A6, SLC38A7, SLC38A8, SLC38A9, SLC39A1, SLC39A10, SLC39A11, SLC39A13, SLC39A14, SLC39A3, SLC39A6, SLC39A7, SLC39A8, SLC39A9, SLC3A2, SLC40A1,
SLC41A1, SLC41A2, SLC41A3, SLC43A1, SLC43A2, SLC43A3, SLC44A1, SLC44A2, SLC44A3, SLC45A3, SLC45A4, SLC46A1, SLC46A3, SLC47A1, SLC48A1, SLC49A3, SLC49A4, SLC4A10, SLC4A11, SLC4A1AP, SLC4A2, SLC4A4, SLC4A5, SLC4A7, SLC4A8,
SLC50A1, SLC51A, SLC52A2, SLC5A10, SLC5A11, SLC5A2, SLC5A3, SLC5A6, SLC5A7, SLC60A2, SLC61A1, SLC66A1, SLC66A1LP, SLC66A2, SLC66A3, SLC67A2, SLC68A1, SLC6A13, SLC6A15, SLC6A17, SLC6A20, SLC6A3, SLC6A4, SLC6A5, SLC6A6,
SLC6A7, SLC6A8, SLC6A9, SLC71A1, SLC71A2, SLC71A3P, SLC75A1, SLC7A1, SLC7A10, SLC7A11, SLC7A2, SLC7A3, SLC7A5, SLC7A6, SLC7A6OS, SLC7A7, SLC7A8, SLC8A3, SLC8B1, SLC9A1, SLC9A2, SLC9A3, SLC9A5, SLC9A6, SLC9A7,
SLC9A8, SLC9A9, SLC9B1, SLC9B2, SLC9C1, SLC9C2, SLC9D1, SLCO1C1, SLCO3A1, SLCO4C1, SLCO5A1, SLCO6A1, SLF1, SLF2, SLFN11, SLFN12, SLFN12L, SLFN13, SLFN5, SLIRP, SLIRP-OT1, SLIT2, SLIT3, SLITRK1, SLITRK3,
SLITRK5, SLK, SLMAP, SLN, SLTM, SLU7, SLX4, SLX4IP, SLX9, SMAD1, SMAD2, SMAD3, SMAD4, SMAD5, SMAD6, SMAD7, SMAGP, SMAP1, SMAP2, SMARCA1, SMARCA2, SMARCA4, SMARCA5, SMARCAD1, SMARCAL1,
SMARCB1, SMARCC1, SMARCC2, SMARCD1, SMARCD2, SMARCD3, SMARCE1, SMC1A, SMC1B, SMC2, SMC3, SMC4, SMC5, SMC6, SMCHD1, SMCO4, SMCR8, SMDT1, SMG1, SMG5, SMG6, SMG7, SMG8, SMG9, SMIM1,
SMIM10, SMIM10L1, SMIM10L2A, SMIM10L2B, SMIM12, SMIM13, SMIM14, SMIM15, SMIM18, SMIM19, SMIM20, SMIM22, SMIM26, SMIM29, SMIM30, SMIM32, SMIM39, SMIM43, SMIM5, SMIM7, SMIM8, SMKR1, SMLR1, SMNDC1, SMO,
SMOC1, SMOC2, SMOX, SMPD1, SMPD2, SMPD3, SMPD4, SMPDL3B, SMR3B, SMS, SMTN, SMU1, SMUG1, SMURF1, SMURF2, SMYD2, SMYD3, SMYD4, SMYD5, SNAI1, SNAI2, SNAP23, SNAP25, SNAP29, SNAP47,
SNAP91, SNAPC1, SNAPC2, SNAPC3, SNAPC4, SNAPC5, SNAPIN, SNCA, SND1, SNED1, SNF8, SNIP1, SNN, SNPH, SNRK, SNRNP200, SNRNP25, SNRNP27, SNRNP35, SNRNP40, SNRNP48, SNRNP70, SNRPA, SNRPA1, SNRPB,
SNRPB2, SNRPC, SNRPD1, SNRPD2, SNRPD3, SNRPE, SNRPF, SNRPG, SNRPN, SNTA1, SNTB1, SNTB2, SNTG1, SNTG2, SNTN, SNU13, SNUPN, SNURF, SNW1, SNX1, SNX10, SNX11, SNX12, SNX13, SNX14,
SNX15, SNX16, SNX17, SNX18, SNX19, SNX2, SNX21, SNX22, SNX24, SNX25, SNX27, SNX29, SNX3, SNX30, SNX32, SNX33, SNX4, SNX5, SNX6, SNX7, SNX8, SNX9, SOAT1, SOAT2, SOBP,
SOCS1, SOCS2, SOCS3, SOCS4, SOCS5, SOCS6, SOCS7, SOD1, SOD2, SOHLH2, SON, SORBS1, SORBS2, SORCS1, SORD, SORL1, SORT1, SOS1, SOS2, SOST, SOSTDC1, SOWAHA, SOWAHB, SOWAHC, SOWAHD,
SOX1, SOX11, SOX12, SOX13, SOX15, SOX18, SOX2, SOX21, SOX30, SOX5, SOX6, SOX7, SOX8, SOX9, SP1, SP100, SP140, SP140L, SP2, SP3, SP4, SP7, SP8, SP9, SPA17,
SPAAR, SPACA1, SPACA3, SPACA5, SPACA6, SPACA7, SPACA9, SPAG1, SPAG16, SPAG17, SPAG4, SPAG5, SPAG6, SPAG7, SPAG8, SPAG9, SPAM1, SPANXB1, SPARC, SPARCL1, SPART, SPAST, SPATA1, SPATA12, SPATA13,
SPATA16, SPATA17, SPATA18, SPATA2, SPATA20, SPATA24, SPATA2L, SPATA32, SPATA33, SPATA4, SPATA6, SPATA7, SPATA9, SPATC1L, SPATS2, SPATS2L, SPC24, SPC25, SPCS1, SPCS2, SPCS3, SPDL1, SPDYC, SPECC1, SPECC1L,
SPEF1, SPEF2, SPEG, SPEM1, SPEN, SPESP1, SPG11, SPG21, SPG7, SPHK1, SPHK2, SPICE1, SPIDR, SPIN1, SPIN2A, SPIN2B, SPIN3, SPIN4, SPINDOC, SPINK2, SPINT2, SPINT3, SPIRE1, SPIRE2, SPMAP2,
SPMAP2L, SPMIP10, SPMIP2, SPMIP3, SPMIP4, SPNS1, SPNS2, SPO11, SPOCK1, SPOCK3, SPON2, SPOP, SPOPL, SPOUT1, SPP1, SPPL2A, SPPL2B, SPPL3, SPR, SPRED1, SPRED2, SPRED3, SPRING, SPRR1B, SPRR2A,
SPRTN, SPRY1, SPRY2, SPRY3, SPRY4, SPRYD3, SPRYD4, SPRYD7, SPSB1, SPSB2, SPSB3, SPSB4, SPTAN1, SPTB, SPTBN1, SPTBN4, SPTLC1, SPTLC2, SPTLC3, SPTSSA, SPTSSB, SPTY2D1, SPX, SQLE, SQSTM1,
SRA1, SRARP, SRC, SRCAP, SRCIN1, SRD5A1, SRD5A3, SREBF1, SREBF2, SREK1, SREK1IP1, SRF, SRFBP1, SRGAP1, SRGAP2, SRGAP2B, SRGAP2C, SRGAP3, SRGN, SRI, SRM, SRP14, SRP19, SRP54, SRP68,
SRP72, SRP9, SRPK1, SRPK2, SRPRA, SRPRB, SRPX, SRPX2, SRR, SRRD, SRRM1, SRRM2, SRRM3, SRRM4, SRRM5, SRRT, SRSF1, SRSF10, SRSF11, SRSF12, SRSF2, SRSF3, SRSF4, SRSF5, SRSF6,
SRSF7, SRSF8, SRSF9, SRXN1, SS18, SS18L1, SS18L2, SSB, SSBP1, SSBP2, SSBP3, SSBP4, SSC4D, SSC5D, SSH1, SSH2, SSH3, SSMEM1, SSNA1, SSPN, SSR1, SSR2, SSR3, SSR4, SSRP1,
SST, SSTR2, SSTR3, SSU72, SSUH2, SSX2IP, ST13, ST14, ST18, ST20, ST3GAL1, ST3GAL2, ST3GAL3, ST3GAL4, ST3GAL5, ST3GAL6, ST6GAL1, ST6GALNAC1, ST6GALNAC2, ST6GALNAC3, ST6GALNAC4, ST6GALNAC5, ST6GALNAC6, ST7, ST7L,
ST8SIA1, ST8SIA2, ST8SIA4, ST8SIA6, STAB2, STAC2, STAG1, STAG2, STAG3, STAM, STAM2, STAMBP, STAP1, STAP2, STAR, STARD10, STARD13, STARD3, STARD3NL, STARD4, STARD5, STARD6, STARD7, STARD8, STARD9,
STAT1, STAT2, STAT3, STAT4, STAT5A, STAT5B, STAT6, STAU1, STAU2, STBD1, STC1, STEAP1B, STEAP4, STEEP1, STIL, STIM1, STIM2, STIMATE, STIMATE-MUSTN1, STIP1, STK10, STK11, STK11IP, STK16, STK17A,
STK24, STK25, STK26, STK3, STK31, STK32A, STK32B, STK32C, STK33, STK35, STK36, STK38, STK38L, STK4, STK40, STKLD1, STMN1, STMN3, STMND1, STMP1, STN1, STOM, STOML1, STOML2, STOML3,
STON1, STON2, STOX1, STOX2, STPG1, STPG2, STPG4, STRA6, STRADA, STRADB, STRAP, STRBP, STRIP1, STRIP2, STRN, STRN3, STRN4, STS, STT3A, STT3B, STUB1, STUM, STX10, STX11, STX12,
STX16, STX16-NPEPL1, STX17, STX18, STX1A, STX1B, STX2, STX3, STX4, STX5, STX6, STX7, STX8, STXBP1, STXBP2, STXBP3, STXBP4, STXBP5, STXBP5L, STXBP6, STYK1, STYX, STYXL1, STYXL2, SUB1,
SUCLA2, SUCLG1, SUCLG2, SUCNR1, SUCO, SUDS3, SUFU, SUGCT, SUGP1, SUGP2, SUGT1, SULF1, SULF2, SULT1A2, SULT1C4, SULT4A1, SULT6B1, SUMF1, SUMF2, SUMO1, SUMO2, SUMO3, SUMO4, SUN1, SUN2,
SUOX, SUPT16H, SUPT20H, SUPT3H, SUPT4H1, SUPT5H, SUPT6H, SUPT7L, SUPV3L1, SURF1, SURF2, SURF4, SURF6, SUSD1, SUSD4, SUSD5, SUSD6, SUV39H1, SUV39H2, SUZ12, SV2A, SV2B, SV2C, SVBP, SVEP1,
SVIL, SVIP, SVOP, SWAP70, SWI5, SWSAP1, SWT1, SYAP1, SYBU, SYCE1L, SYCE2, SYCE3, SYCP2, SYCP2L, SYCP3, SYDE1, SYDE2, SYF2, SYK, SYMPK, SYN1, SYN2, SYN3, SYNCRIP, SYNE1,
SYNE2, SYNE3, SYNGAP1, SYNGR1, SYNGR2, SYNGR3, SYNGR4, SYNJ1, SYNJ2, SYNJ2BP, SYNJ2BP-COX16, SYNM, SYNPR, SYNRG, SYP, SYPL1, SYPL2, SYS1, SYS1-DBNDD2, SYSRN, SYT1, SYT10, SYT11, SYT12, SYT13,
SYT14, SYT17, SYT2, SYT3, SYT7, SYT8, SYT9, SYTL1, SYTL2, SYVN1, SZRD1, SZT2, TAAR2, TAAR5, TAAR6, TAAR8, TAB1, TAB2, TAB3, TAC1, TACC1, TACC2, TACC3, TACO1, TACR1,
TADA1, TADA2B, TADA3, TAF1, TAF10, TAF11, TAF12, TAF13, TAF15, TAF1A, TAF1B, TAF1C, TAF1D, TAF2, TAF3, TAF4, TAF4B, TAF5, TAF5L, TAF6, TAF6L, TAF7, TAF8, TAF9, TAF9B,
TAFA2, TAFA4, TAFAZZIN, TAGLN, TAGLN2, TAGLN3, TALDO1, TAMALIN, TAMM41, TANC1, TANGO2, TANGO6, TANK, TAOK1, TAOK2, TAOK3, TAPBP, TAPBPL, TAPT1, TARBP1, TARBP2, TARDBP, TARS1, TARS2, TARS3,
TAS1R1, TAS2R14, TASOR, TASOR2, TASP1, TATDN1, TATDN2, TATDN3, TAX1BP1, TAX1BP3, TBC1D1, TBC1D10A, TBC1D10B, TBC1D10C, TBC1D12, TBC1D13, TBC1D14, TBC1D15, TBC1D16, TBC1D17, TBC1D19, TBC1D2, TBC1D20, TBC1D22A, TBC1D22B,
TBC1D23, TBC1D24, TBC1D25, TBC1D29P, TBC1D2B, TBC1D30, TBC1D31, TBC1D32, TBC1D4, TBC1D5, TBC1D7, TBC1D8, TBC1D8B, TBC1D9, TBC1D9B, TBCB, TBCC, TBCCD1, TBCD, TBCE, TBCEL, TBCK, TBK1, TBKBP1, TBL1X,
TBL1XR1, TBL2, TBL3, TBP, TBPL1, TBPL2, TBR1, TBX10, TBX19, TBX2, TBX20, TBX3, TBX4, TBX5, TBX6, TBXA2R, TBXAS1, TCAF1, TCAIM, TCEA1, TCEA2, TCEAL1, TCEAL8, TCEAL9, TCEANC,
TCEANC2, TCERG1, TCERG1L, TCF12, TCF19, TCF20, TCF21, TCF24, TCF25, TCF3, TCF4, TCF7, TCF7L1, TCF7L2, TCFL5, TCHP, TCIM, TCL1A, TCL1B, TCN2, TCOF1, TCP1, TCP11, TCP11L1, TCP11L2,
TCTA, TCTN1, TCTN2, TCTN3, TDG, TDO2, TDP1, TDP2, TDRD1, TDRD15, TDRD3, TDRD5, TDRD7, TDRKH, TDRP, TEAD1, TEAD2, TEAD3, TEAD4, TEC, TECPR1, TECPR2, TECR, TECTA, TEDC1,
TEDC2, TEF, TEFM, TEK, TEKT1, TEKT2, TEKT3, TELO2, TEN1, TENM2, TENM3, TENM4, TENT2, TENT4A, TENT4B, TENT5A, TENT5B, TENT5C, TEP1, TEPSIN, TERB1, TERB2, TERF1, TERF2, TERF2IP,
TERT, TES, TESC, TESK1, TESK2, TESMIN, TESPA1, TET1, TET2, TET3, TEX10, TEX12, TEX14, TEX15, TEX19, TEX2, TEX22, TEX26, TEX261, TEX264, TEX28, TEX29, TEX30, TEX38, TEX48,
TEX53, TEX55, TEX56P, TEX9, TF, TFAM, TFAP2A, TFAP2B, TFAP2E, TFAP4, TFB1M, TFB2M, TFCP2, TFDP1, TFDP2, TFE3, TFEC, TFG, TFIP11, TFPI, TFPI2, TFPT, TFRC, TG, TGDS,
TGFA, TGFB1, TGFB1I1, TGFB2, TGFBR1, TGFBR2, TGFBR3, TGFBR3L, TGFBRAP1, TGIF1, TGIF2, TGIF2-RAB5IF, TGM3, TGM4, TGOLN2, TGS1, TH, THADA, THAP1, THAP10, THAP11, THAP12, THAP2, THAP4, THAP5,
THAP6, THAP7, THAP8, THAP9, THBD, THBS1, THBS3, THBS4, THEM4, THEM6, THEMIS2, THG1L, THNSL1, THNSL2, THOC1, THOC2, THOC3, THOC5, THOC6, THOC7, THOP1, THRA, THRAP3, THSD4, THSD7A,
THSD8, THTPA, THUMPD1, THUMPD2, THUMPD3, THY1, THYN1, TIA1, TIAL1, TIAM1, TIAM2, TICAM1, TICAM2, TICRR, TIE1, TIFA, TIGAR, TIGD1, TIGD2, TIGD3, TIGD4, TIGD5, TIGD6, TIGD7, TIMCC,
TIMELESS, TIMM10, TIMM10B, TIMM13, TIMM17A, TIMM17B, TIMM21, TIMM22, TIMM23, TIMM23B, TIMM29, TIMM44, TIMM50, TIMM8A, TIMM8B, TIMM9, TIMMDC1, TIMP1, TIMP2, TIMP3, TIMP4, TINCR, TINF2, TIPARP, TIPE1,
TIPE2, TIPIN, TIPRL, TIRAP, TJAP1, TJP1, TJP2, TJP3, TK1, TK2, TKFC, TKT, TKTL1, TKTL2, TLCD1, TLCD3A, TLCD3B, TLCD4, TLCD4-RWDD3, TLCD5, TLE1, TLE3, TLE4, TLE5, TLE6,
TLE7, TLK1, TLK2, TLL1, TLL2, TLN1, TLN2, TLNRD1, TLR1, TLR2, TLR3, TLR4, TLR5, TLR6, TLR7, TLR8, TLX1, TM2D1, TM2D2, TM2D3, TM4SF1, TM4SF19, TM6SF1, TM6SF2, TM7SF2,
TM7SF3, TM9SF1, TM9SF2, TM9SF3, TM9SF4, TMA16, TMA7, TMBIM1, TMBIM4, TMBIM6, TMC2, TMC3, TMC5, TMC6, TMC7, TMC8, TMCC1, TMCC2, TMCC3, TMCO1, TMCO6, TMED1, TMED10, TMED2, TMED3,
TMED4, TMED5, TMED7, TMED8, TMED9, TMEFF1, TMEFF2, TMEM100, TMEM101, TMEM106B, TMEM106C, TMEM107, TMEM108, TMEM109, TMEM11, TMEM116, TMEM117, TMEM119, TMEM120A, TMEM120B, TMEM121, TMEM121B, TMEM123, TMEM126A, TMEM126B,
TMEM127, TMEM128, TMEM129, TMEM130, TMEM131, TMEM131L, TMEM132A, TMEM132B, TMEM132C, TMEM132E, TMEM134, TMEM135, TMEM138, TMEM139, TMEM140, TMEM141, TMEM143, TMEM144, TMEM145, TMEM147, TMEM14A, TMEM14B, TMEM14C, TMEM150A, TMEM150C,
TMEM151B, TMEM156, TMEM158, TMEM160, TMEM161A, TMEM161B, TMEM164, TMEM165, TMEM167A, TMEM167B, TMEM168, TMEM169, TMEM17, TMEM170A, TMEM170B, TMEM175, TMEM176A, TMEM176B, TMEM177, TMEM178B, TMEM179B, TMEM18, TMEM181, TMEM182, TMEM183A,
TMEM184A, TMEM184B, TMEM184C, TMEM185A, TMEM185B, TMEM186, TMEM187, TMEM192, TMEM196, TMEM198, TMEM200A, TMEM200B, TMEM200C, TMEM201, TMEM203, TMEM205, TMEM207, TMEM208, TMEM209, TMEM212, TMEM214, TMEM215, TMEM216, TMEM217, TMEM218,
TMEM219, TMEM221, TMEM222, TMEM223, TMEM229A, TMEM229B, TMEM230, TMEM231, TMEM232, TMEM234, TMEM236, TMEM237, TMEM238, TMEM240, TMEM242, TMEM243, TMEM245, TMEM247, TMEM248, TMEM25, TMEM250, TMEM252, TMEM253, TMEM254, TMEM255B,
TMEM256, TMEM256-PLSCR3, TMEM258, TMEM259, TMEM26, TMEM260, TMEM263, TMEM266, TMEM267, TMEM268, TMEM269, TMEM271, TMEM272, TMEM273, TMEM33, TMEM35A, TMEM35B, TMEM38A, TMEM38B, TMEM39A, TMEM39B, TMEM41A, TMEM41B, TMEM42, TMEM43,
TMEM44, TMEM45A, TMEM47, TMEM50A, TMEM50B, TMEM51, TMEM52, TMEM53, TMEM54, TMEM59, TMEM60, TMEM62, TMEM63A, TMEM63B, TMEM64, TMEM65, TMEM67, TMEM68, TMEM69, TMEM70, TMEM71, TMEM74, TMEM74B, TMEM79, TMEM80,
TMEM82, TMEM87A, TMEM87B, TMEM8B, TMEM9, TMEM91, TMEM92, TMEM94, TMEM97, TMEM98, TMEM9B, TMF1, TMIE, TMIGD2, TMIGD3, TMLHE, TMOD2, TMOD3, TMOD4, TMPO, TMPPE, TMPRSS12, TMPRSS3, TMPRSS5, TMPRSS6,
TMPRSS7, TMSB10, TMSB15A, TMSB15B, TMSB4X, TMT1A, TMTC1, TMTC2, TMTC3, TMTC4, TMUB1, TMUB2, TMX1, TMX2, TMX3, TMX4, TNC, TNFAIP1, TNFAIP2, TNFAIP3, TNFAIP8, TNFRSF10A, TNFRSF10B, TNFRSF11A, TNFRSF13B,
TNFRSF13C, TNFRSF14, TNFRSF17, TNFRSF18, TNFRSF19, TNFRSF1A, TNFRSF21, TNFRSF4, TNFRSF8, TNFSF10, TNFSF12, TNFSF8, TNFSF9, TNIK, TNIP1, TNIP2, TNK1, TNK2, TNKS, TNKS2, TNNC1, TNNC2, TNNI1, TNNI2, TNNI3K,
TNPO1, TNPO2, TNPO3, TNR, TNRC18, TNRC6A, TNRC6B, TNRC6C, TNS1, TNS2, TNS3, TNS4, TOB1, TOB2, TOE1, TOGARAM1, TOLLIP, TOM1, TOM1L2, TOMM20, TOMM20L, TOMM22, TOMM34, TOMM40, TOMM40L,
TOMM5, TOMM6, TOMM7, TOMM70, TONSL, TOP1, TOP1MT, TOP2A, TOP2B, TOP3A, TOP3B, TOP6BL, TOPAZ1, TOPBP1, TOPORS, TOR1A, TOR1AIP1, TOR1AIP2, TOR1B, TOR2A, TOR3A, TOR4A, TOX, TOX2, TOX4,
TP53, TP53BP1, TP53BP2, TP53I11, TP53I13, TP53I3, TP53INP1, TP53INP2, TP53RK, TP53TG5, TPBG, TPBGL, TPCN1, TPCN2, TPD52, TPD52L1, TPD52L2, TPD52L3, TPGS1, TPGS2, TPH2, TPI1, TPK1, TPM1, TPM2,
TPM3, TPM4, TPMT, TPP1, TPP2, TPPP, TPPP3, TPR, TPRA1, TPRG1, TPRG1L, TPRKB, TPRN, TPRX1, TPSG1, TPST1, TPST2, TPT1, TPTE, TPX2, TRA2A, TRA2B, TRABD, TRABD2A, TRABD2B,
TRAC, TRADD, TRAF1, TRAF2, TRAF3, TRAF3IP2, TRAF4, TRAF5, TRAF6, TRAF7, TRAFD1, TRAIP, TRAJ17, TRAJ23, TRAJ24, TRAJ25, TRAJ26, TRAJ31, TRAJ32, TRAJ34, TRAJ35, TRAJ38, TRAJ39, TRAJ45, TRAJ46,
TRAJ47, TRAJ53, TRAJ54, TRAJ6, TRAJ61, TRAJ7, TRAK1, TRAK2, TRAM1, TRAM1L1, TRAM2, TRAP1, TRAPPC1, TRAPPC10, TRAPPC11, TRAPPC12, TRAPPC13, TRAPPC14, TRAPPC2, TRAPPC2B, TRAPPC2L, TRAPPC3, TRAPPC3L, TRAPPC4, TRAPPC5,
TRAPPC6A, TRAPPC6B, TRAPPC8, TRAPPC9, TRARG1, TRAV27, TRAV3, TRAV38-1, TRBV3-1, TRBV7-9, TRDJ1, TRDJ3, TRDMT1, TRDN, TRDV3, TREH, TREM1, TREM2, TREML1, TREML2, TRERF1, TREX1, TRGJP1, TRGJP2, TRGV1,
TRGV10, TRGV11, TRGV8, TRHDE, TRHR, TRIAP1, TRIB1, TRIB2, TRIB3, TRIL, TRIM11, TRIM13, TRIM14, TRIM15, TRIM16, TRIM16L, TRIM17, TRIM2, TRIM21, TRIM22, TRIM23, TRIM24, TRIM25, TRIM27, TRIM28,
TRIM29, TRIM3, TRIM32, TRIM33, TRIM35, TRIM36, TRIM37, TRIM39, TRIM4, TRIM41, TRIM44, TRIM45, TRIM46, TRIM47, TRIM48, TRIM49B, TRIM5, TRIM52, TRIM54, TRIM55, TRIM56, TRIM58, TRIM59, TRIM6, TRIM6-TRIM34,
TRIM61, TRIM62, TRIM65, TRIM66, TRIM67, TRIM68, TRIM69, TRIM7, TRIM71, TRIM74, TRIM8, TRIM9, TRIML2, TRIO, TRIOBP, TRIP10, TRIP11, TRIP12, TRIP13, TRIP4, TRIP6, TRIQK, TRIR, TRIT1, TRMO,
TRMT1, TRMT10A, TRMT10B, TRMT10C, TRMT11, TRMT112, TRMT13, TRMT1L, TRMT2A, TRMT2B, TRMT44, TRMT5, TRMT6, TRMT61A, TRMT61B, TRMT9B, TRMU, TRNAU1AP, TRNP1, TRNT1, TRO, TROAP, TRPA1, TRPC1, TRPC3,
TRPC4, TRPC4AP, TRPM2, TRPM3, TRPM4, TRPM7, TRPS1, TRPT1, TRPV3, TRUB1, TRUB2, TSACC, TSC1, TSC2, TSC22D1, TSC22D2, TSC22D3, TSC22D4, TSEN15, TSEN2, TSEN34, TSEN54, TSFM, TSG101, TSGA10,
TSGA10IP, TSHR, TSHZ1, TSHZ2, TSHZ3, TSKU, TSLIG1, TSLIG2, TSLIG3A, TSLIG3B, TSLIG3C, TSN, TSNARE1, TSNAX, TSNAX-DISC1, TSNAXIP1, TSPAN1, TSPAN10, TSPAN11, TSPAN12, TSPAN13, TSPAN14, TSPAN15, TSPAN16, TSPAN17,
TSPAN18, TSPAN19, TSPAN3, TSPAN31, TSPAN32, TSPAN33, TSPAN4, TSPAN5, TSPAN6, TSPAN7, TSPAN9, TSPO, TSPOAP1, TSPYL1, TSPYL2, TSPYL4, TSPYL5, TSPYL6, TSR1, TSR2, TSR3, TSSC4, TSSK3, TSSK6, TST,
TSTD1, TSTD2, TSTD3P, TTBK1, TTBK2, TTC1, TTC12, TTC13, TTC14, TTC16, TTC17, TTC19, TTC21A, TTC21B, TTC23, TTC23L, TTC24, TTC27, TTC28, TTC29, TTC3, TTC31, TTC32, TTC33, TTC38,
TTC39A, TTC39B, TTC39C, TTC4, TTC5, TTC6, TTC7A, TTC7B, TTC8, TTC9, TTC9C, TTF1, TTF2, TTI1, TTI2, TTK, TTL, TTLL1, TTLL11, TTLL12, TTLL13, TTLL3, TTLL4, TTLL5, TTLL6,
TTLL7, TTLL8, TTLL9, TTPA, TTPAL, TTYH1, TTYH2, TTYH3, TUB, TUBA1A, TUBA1B, TUBA1C, TUBA3C, TUBA4A, TUBA4B, TUBA8, TUBB, TUBB2A, TUBB2B, TUBB3, TUBB4A, TUBB4B, TUBB6, TUBD1, TUBE1,
TUBG1, TUBG2, TUBGCP2, TUBGCP3, TUBGCP4, TUBGCP5, TUBGCP6, TUFM, TUFT1, TULP2, TULP3, TULP4, TUNAR, TUSC1, TUSC2, TUSC3, TUT1, TUT4, TUT7, TVP23B, TVP23C, TWF1, TWF2, TWIST1, TWIST2,
TWNK, TWSG1, TXLNA, TXLNB, TXLNG, TXN, TXN2, TXNDC11, TXNDC12, TXNDC15, TXNDC16, TXNDC17, TXNDC5, TXNDC9, TXNIP, TXNL1, TXNL4A, TXNL4B, TXNRD1, TXNRD2, TXNRD3, TYK2, TYMP, TYMS, TYR,
TYRO3, TYRP1, TYSND1, TYW1, TYW1B, TYW2, TYW3, TYW5, TZMP1, U2AF1L4, U2AF2, U2SURP, UACA, UAP1, UAP1L1, UBA1, UBA2, UBA3, UBA5, UBA52, UBA6, UBA7, UBAC1, UBAC2, UBALD1,
UBALD2, UBAP1, UBAP2, UBAP2L, UBASH3B, UBB, UBC, UBE2A, UBE2B, UBE2C, UBE2D1, UBE2D2, UBE2D3, UBE2D4, UBE2E1, UBE2E2, UBE2E3, UBE2F, UBE2F-SCLY, UBE2G2, UBE2H, UBE2I, UBE2J1, UBE2J2, UBE2K,
UBE2L3, UBE2L5, UBE2L6, UBE2M, UBE2N, UBE2O, UBE2Q1, UBE2Q2, UBE2Q2P16, UBE2QL1, UBE2R2, UBE2S, UBE2T, UBE2U, UBE2V1, UBE2V2, UBE2W, UBE2Z, UBE3A, UBE3B, UBE3C, UBE3D, UBE4A, UBE4B, UBFD1,
UBIAD1, UBL3, UBL5, UBL7, UBLCP1, UBN1, UBN2, UBOX5, UBP1, UBQLN1, UBQLN2, UBQLN4, UBR1, UBR2, UBR3, UBR4, UBR5, UBR7, UBTD1, UBTD2, UBTF, UBXN1, UBXN10, UBXN11, UBXN2A,
UBXN2B, UBXN4, UBXN6, UBXN7, UBXN8, UCHL1, UCHL3, UCHL5, UCK1, UCK2, UCKL1, UCP1, UCP2, UEVLD, UFC1, UFD1, UFL1, UFM1, UFSP1, UFSP2, UGCG, UGDH, UGGT1, UGGT2, UGP2,
UGT1A1, UGT1A5, UGT1A6, UGT2A3, UGT2B7, UGT3A2, UGT8, UHMK1, UHRF1, UHRF2, UIMC1, ULBP1, ULBP2, ULBP3, ULK1, ULK2, ULK3, ULK4, UMAD1, UMOD, UMPS, UNC119, UNC119B, UNC13A, UNC13B,
UNC13C, UNC13D, UNC50, UNC5A, UNC5B, UNC5C, UNC5D, UNC79, UNC80, UNC93A, UNG, UNK, UNKL, UPF1, UPF2, UPF3A, UPF3B, UPK1B, UPK2, UPK3BL1, UPP1, UPP2, UPRT, UQCC1, UQCC2,
UQCC3, UQCC4, UQCC5, UQCC6, UQCR10, UQCR11, UQCRB, UQCRC2, UQCRH, UQCRQ, URB1, URB2, URGCP, URGCP-MRPS24, URI1, URM1, UROD, UROS, USB1, USE1, USF1, USF2, USF3, USH2A, USHBP1,
USO1, USP1, USP10, USP11, USP12, USP13, USP14, USP15, USP16, USP17L10, USP17L18, USP17L23, USP17L24, USP19, USP2, USP20, USP21, USP22, USP24, USP25, USP27X, USP28, USP29, USP3, USP30,
USP31, USP32, USP33, USP34, USP35, USP36, USP37, USP38, USP39, USP4, USP40, USP41P, USP42, USP43, USP44, USP45, USP46, USP47, USP48, USP49, USP5, USP51, USP53, USP54, USP6NL,
USP7, USP8, USP9X, USPL1, UST, UTP11, UTP14A, UTP15, UTP18, UTP20, UTP23, UTP25, UTP3, UTP4, UTP6, UTRN, UTS2B, UTS2R, UVRAG, UVSSA, UXS1, UXT, VAC14, VAMP1, VAMP2,
VAMP3, VAMP4, VAMP8, VANGL1, VANGL2, VAPA, VAPB, VARS1, VARS2, VASH1, VASH2, VASP, VAT1, VAT1L, VAV1, VAV2, VAV3, VAX2, VBP1, VCAM1, VCAN, VCF1, VCF2, VCL, VCP,
VCPIP1, VCPKMT, VDAC1, VDAC2, VDAC3, VDR, VEGFA, VEGFB, VEGFC, VEPH1, VEZF1, VEZT, VGF, VGLL2, VGLL3, VGLL4, VHL, VHLL, VIL1, VILL, VIM, VIP, VIPAS39, VIPR1, VIRMA,
VKORC1, VKORC1L1, VLDLR, VMA12, VMA21, VMA22, VMAC, VMP1, VNN1, VNN2, VOPP1, VPREB3, VPS11, VPS13A, VPS13B, VPS13C, VPS13D, VPS16, VPS18, VPS25, VPS26A, VPS26B, VPS26C, VPS28, VPS29,
VPS33A, VPS33B, VPS35, VPS35L, VPS36, VPS37A, VPS37B, VPS37C, VPS37D, VPS39, VPS41, VPS45, VPS4A, VPS4B, VPS50, VPS51, VPS52, VPS53, VPS54, VPS72, VPS8, VPS9D1, VRK1, VRK3, VRTN,
VSIG10, VSIR, VSNL1, VSTM2A, VSTM2L, VTA1, VTI1A, VTI1B, VWA1, VWA3A, VWA3B, VWA5A, VWA5B2, VWA8, VWC2L, VWCE, VWDE, VXN, WAC, WAPL, WARS1, WARS2, WAS, WASF1, WASF2,
WASF3, WASHC2A, WASHC2C, WASHC3, WASHC4, WASHC5, WASL, WBP1, WBP11, WBP1L, WBP2, WBP4, WDCP, WDFY1, WDFY2, WDFY3, WDHD1, WDPCP, WDR1, WDR11, WDR12, WDR13, WDR17, WDR18, WDR19,
WDR20, WDR24, WDR25, WDR26, WDR27, WDR3, WDR31, WDR33, WDR35, WDR36, WDR37, WDR38, WDR4, WDR41, WDR43, WDR44, WDR45, WDR45B, WDR46, WDR47, WDR48, WDR49, WDR5, WDR53, WDR54,
WDR55, WDR59, WDR5B, WDR6, WDR62, WDR7, WDR70, WDR73, WDR74, WDR75, WDR76, WDR77, WDR82, WDR83, WDR83OS, WDR86, WDR87, WDR88, WDR89, WDR90, WDR91, WDR93, WDSUB1, WDTC1, WEE1,
WFDC10B, WFDC11, WFDC3, WFDC8, WFS1, WHAMM, WHR1, WHRN, WIF1, WIPF1, WIPF2, WIPF3, WIPI1, WIPI2, WIZ, WLS, WNK1, WNK2, WNK3, WNK4, WNT1, WNT10B, WNT2, WNT2B, WNT3,
WNT3A, WNT5A, WNT5B, WNT7B, WNT9A, WNT9B, WRAP53, WRAP73, WRN, WRNIP1, WSB1, WSB2, WSCD1, WSCD2, WT1, WTAP, WTIP, WWC1, WWC2, WWC3, WWOX, WWP1, WWP2, WWTR1, XAB2,
XAF1, XBP1, XIAP, XKR4, XKR5, XKR6, XKR9, XKRX, XPA, XPC, XPNPEP1, XPNPEP3, XPO1, XPO4, XPO5, XPO6, XPO7, XPOT, XPR1, XRCC1, XRCC2, XRCC3, XRCC4, XRCC5, XRCC6,
XRN1, XRN2, XRRA1, XTBD1, XXYLT1, XYLB, XYLT1, XYLT2, YAE1, YAF2, YAP1, YARS1, YARS2, YBEY, YBX1, YBX2, YBX3, YDJC, YEATS2, YEATS4, YES1, YIF1A, YIF1B, YIPF1, YIPF2,
YIPF3, YIPF4, YIPF5, YIPF6, YIPF7, YJU2, YJU2B, YKT6, YLPM1, YME1L1, YOD1, YPEL1, YPEL2, YPEL4, YPEL5, YRDC, YTHDC1, YTHDC2, YTHDF1, YTHDF2, YTHDF3, YWHAB, YWHAE, YWHAG, YWHAH,
YWHAQ, YWHAZ, YY1, YY1AP1, ZACN, ZAP70, ZAR1L, ZBBX, ZBED1, ZBED11, ZBED3, ZBED4, ZBED5, ZBED6, ZBED8, ZBED8L, ZBTB1, ZBTB10, ZBTB11, ZBTB12, ZBTB14, ZBTB16, ZBTB17, ZBTB18, ZBTB2,
ZBTB20, ZBTB21, ZBTB22, ZBTB24, ZBTB25, ZBTB26, ZBTB3, ZBTB32, ZBTB34, ZBTB35, ZBTB37, ZBTB38, ZBTB39, ZBTB4, ZBTB40, ZBTB41, ZBTB42, ZBTB43, ZBTB44, ZBTB45, ZBTB46, ZBTB48, ZBTB49, ZBTB5, ZBTB6,
ZBTB7A, ZBTB7B, ZBTB8A, ZBTB8B, ZC2HC1A, ZC2HC1C, ZC3H10, ZC3H11A, ZC3H11D, ZC3H12A, ZC3H12C, ZC3H12D, ZC3H13, ZC3H14, ZC3H15, ZC3H18, ZC3H3, ZC3H4, ZC3H6, ZC3H7A, ZC3H7B, ZC3H8, ZC3HAV1, ZC3HAV1L, ZC3HC1,
ZC4H2, ZCCHC10, ZCCHC12, ZCCHC14, ZCCHC17, ZCCHC18, ZCCHC2, ZCCHC24, ZCCHC4, ZCCHC7, ZCCHC8, ZCCHC9, ZCRB1, ZCWPW1, ZCWPW2, ZDBF2, ZDHHC11, ZDHHC12, ZDHHC13, ZDHHC14, ZDHHC15, ZDHHC16, ZDHHC17, ZDHHC18, ZDHHC2,
ZDHHC20, ZDHHC21, ZDHHC22, ZDHHC23, ZDHHC24, ZDHHC3, ZDHHC4, ZDHHC5, ZDHHC6, ZDHHC7, ZDHHC8, ZDHHC9, ZEB1, ZEB2, ZER1, ZFAND1, ZFAND2A, ZFAND3, ZFAND4, ZFAND5, ZFAND6, ZFAT, ZFC3H1, ZFHX2, ZFHX3,
ZFHX4, ZFP1, ZFP14, ZFP2, ZFP28, ZFP3, ZFP30, ZFP36, ZFP36L1, ZFP36L2, ZFP37, ZFP41, ZFP42, ZFP62, ZFP64, ZFP69, ZFP69B, ZFP82, ZFP90, ZFP91, ZFP91-CNTF, ZFP92, ZFPL1, ZFPM1, ZFPM2,
ZFR, ZFR2, ZFTA, ZFTRAF1, ZFX, ZFY, ZFYVE1, ZFYVE16, ZFYVE19, ZFYVE21, ZFYVE26, ZFYVE27, ZFYVE28, ZFYVE9, ZGPAT, ZGRF1, ZHX1, ZHX1-C8orf76, ZHX2, ZHX3, ZIC1, ZIC2, ZIC3, ZIC4, ZIK1,
ZKSCAN1, ZKSCAN2, ZKSCAN3, ZKSCAN4, ZKSCAN5, ZKSCAN7, ZKSCAN8, ZMAT1, ZMAT2, ZMAT3, ZMAT4, ZMAT5, ZMIZ1, ZMIZ2, ZMPSTE24, ZMYM2, ZMYM3, ZMYM4, ZMYM5, ZMYM6, ZMYND11, ZMYND12, ZMYND15, ZMYND19, ZMYND8,
ZNF10, ZNF100, ZNF101, ZNF106, ZNF107, ZNF112, ZNF114, ZNF117, ZNF12, ZNF121, ZNF124, ZNF132, ZNF133, ZNF134, ZNF135, ZNF136, ZNF138, ZNF14, ZNF140, ZNF141, ZNF142, ZNF143, ZNF146, ZNF148, ZNF154,
ZNF16, ZNF160, ZNF165, ZNF169, ZNF17, ZNF174, ZNF175, ZNF177, ZNF18, ZNF180, ZNF181, ZNF182, ZNF184, ZNF185, ZNF189, ZNF19, ZNF195, ZNF197, ZNF2, ZNF20, ZNF200, ZNF202, ZNF205, ZNF207, ZNF211,
ZNF212, ZNF213, ZNF214, ZNF215, ZNF217, ZNF219, ZNF22, ZNF221, ZNF222, ZNF223, ZNF224, ZNF225, ZNF226, ZNF227, ZNF229, ZNF23, ZNF230, ZNF232, ZNF234, ZNF235, ZNF236, ZNF239, ZNF24, ZNF248, ZNF25,
ZNF250, ZNF251, ZNF253, ZNF254, ZNF256, ZNF26, ZNF260, ZNF263, ZNF264, ZNF266, ZNF267, ZNF268, ZNF274, ZNF275, ZNF276, ZNF277, ZNF28, ZNF280B, ZNF280C, ZNF280D, ZNF281, ZNF282, ZNF283, ZNF284, ZNF285,
ZNF287, ZNF292, ZNF3, ZNF30, ZNF300, ZNF302, ZNF304, ZNF311, ZNF316, ZNF317, ZNF318, ZNF319, ZNF32, ZNF320, ZNF321P, ZNF322, ZNF324, ZNF324B, ZNF326, ZNF329, ZNF331, ZNF333, ZNF334, ZNF335, ZNF337,
ZNF33A, ZNF33B, ZNF34, ZNF341, ZNF343, ZNF345, ZNF346, ZNF347, ZNF35, ZNF350, ZNF354A, ZNF354B, ZNF354C, ZNF362, ZNF365, ZNF366, ZNF367, ZNF37A, ZNF382, ZNF383, ZNF384, ZNF385A, ZNF385B, ZNF385C, ZNF391,
ZNF394, ZNF395, ZNF396, ZNF397, ZNF398, ZNF404, ZNF407, ZNF408, ZNF41, ZNF410, ZNF414, ZNF415, ZNF416, ZNF417, ZNF418, ZNF419, ZNF420, ZNF423, ZNF425, ZNF426, ZNF428, ZNF429, ZNF43, ZNF432, ZNF433,
ZNF436, ZNF438, ZNF44, ZNF440, ZNF441, ZNF442, ZNF444, ZNF445, ZNF446, ZNF449, ZNF45, ZNF451, ZNF454, ZNF460, ZNF461, ZNF462, ZNF470, ZNF473, ZNF48, ZNF480, ZNF483, ZNF484, ZNF485, ZNF486, ZNF487,
ZNF488, ZNF490, ZNF491, ZNF493, ZNF496, ZNF497, ZNF500, ZNF501, ZNF502, ZNF503, ZNF506, ZNF507, ZNF510, ZNF511, ZNF511-PRAP1, ZNF512, ZNF512B, ZNF513, ZNF514, ZNF516, ZNF517, ZNF518A, ZNF518B, ZNF521, ZNF524,
ZNF525, ZNF526, ZNF527, ZNF528, ZNF529, ZNF530, ZNF532, ZNF536, ZNF540, ZNF543, ZNF544, ZNF547, ZNF548, ZNF549, ZNF550, ZNF551, ZNF552, ZNF554, ZNF555, ZNF556, ZNF557, ZNF558, ZNF559, ZNF560, ZNF561,
ZNF562, ZNF563, ZNF564, ZNF565, ZNF566, ZNF567, ZNF568, ZNF569, ZNF57, ZNF570, ZNF571, ZNF572, ZNF573, ZNF574, ZNF575, ZNF576, ZNF577, ZNF579, ZNF580, ZNF581, ZNF582, ZNF583, ZNF584, ZNF585A, ZNF585B,
ZNF586, ZNF587B, ZNF589, ZNF592, ZNF593, ZNF594, ZNF595, ZNF596, ZNF597, ZNF598, ZNF599, ZNF605, ZNF606, ZNF607, ZNF608, ZNF609, ZNF610, ZNF611, ZNF613, ZNF614, ZNF615, ZNF616, ZNF618, ZNF619, ZNF620,
ZNF621, ZNF622, ZNF623, ZNF624, ZNF625, ZNF625-ZNF20, ZNF626, ZNF627, ZNF628, ZNF629, ZNF630, ZNF638, ZNF639, ZNF641, ZNF644, ZNF646, ZNF649, ZNF652, ZNF653, ZNF654, ZNF655, ZNF66, ZNF664, ZNF665, ZNF668,
ZNF669, ZNF670, ZNF670-ZNF695, ZNF671, ZNF672, ZNF674, ZNF675, ZNF677, ZNF678, ZNF680, ZNF681, ZNF682, ZNF684, ZNF687, ZNF688, ZNF689, ZNF69, ZNF691, ZNF692, ZNF695, ZNF696, ZNF697, ZNF699, ZNF7, ZNF70,
ZNF700, ZNF701, ZNF703, ZNF704, ZNF705A, ZNF706, ZNF707, ZNF708, ZNF709, ZNF71, ZNF710, ZNF711, ZNF713, ZNF714, ZNF717, ZNF718, ZNF721, ZNF724, ZNF727, ZNF730, ZNF732, ZNF736, ZNF737, ZNF74, ZNF740,
ZNF746, ZNF747, ZNF749, ZNF750, ZNF75A, ZNF75D, ZNF76, ZNF761, ZNF763, ZNF764, ZNF766, ZNF768, ZNF77, ZNF770, ZNF771, ZNF772, ZNF773, ZNF774, ZNF775, ZNF776, ZNF777, ZNF778, ZNF780A, ZNF780B, ZNF781,
ZNF782, ZNF783, ZNF784, ZNF785, ZNF786, ZNF787, ZNF788P, ZNF789, ZNF79, ZNF790, ZNF791, ZNF792, ZNF793, ZNF799, ZNF8, ZNF800, ZNF804A, ZNF804B, ZNF805, ZNF808, ZNF81, ZNF813, ZNF814, ZNF816, ZNF821,
ZNF823, ZNF827, ZNF829, ZNF83, ZNF830, ZNF831, ZNF836, ZNF837, ZNF839, ZNF84, ZNF841, ZNF843, ZNF844, ZNF845, ZNF846, ZNF85, ZNF850, ZNF852, ZNF853, ZNF860, ZNF862, ZNF865, ZNF875, ZNF878, ZNF879,
ZNF880, ZNF888, ZNF891, ZNF90, ZNF91, ZNF93, ZNFX1, ZNG1A, ZNG1B, ZNG1C, ZNG1E, ZNHIT1, ZNHIT2, ZNHIT3, ZNHIT6, ZNRD2, ZNRF1, ZNRF2, ZNRF3, ZPBP, ZPBP2, ZPR1, ZRANB2, ZRANB3, ZRSR2,
ZSCAN1, ZSCAN10, ZSCAN12, ZSCAN16, ZSCAN18, ZSCAN2, ZSCAN20, ZSCAN21, ZSCAN22, ZSCAN23, ZSCAN25, ZSCAN26, ZSCAN29, ZSCAN30, ZSCAN31, ZSCAN32, ZSCAN5A, ZSCAN9, ZSWIM1, ZSWIM2, ZSWIM3, ZSWIM4, ZSWIM6, ZSWIM7, ZSWIM8,
ZSWIM9, ZUP1, ZW10, ZWILCH, ZWINT, ZXDC, ZYG11A, ZYG11B, ZYX, ZZEF1, ZZZ3

Transcription factor: CHD8 (chromodomain helicase DNA binding protein 8)
